Organism: Homo sapiens
Source: LncTarD

Positively regulated targets (1):
- CXCL8 (C-X-C motif chemokine ligand 8): Breast cancer, interact with protein, apoptosis process(-);cell proliferation(+);cell migration(+);cell invasion(+);cell viability(+);; PMID 31556319

Regulator (lncRNA or gene): lnc-SLC4A1-1
